Organism: Homo sapiens
Source: Enrichr library BioPlex 2017
Set type: proteins that physically interact with the named protein or belong to its complex
Resource: http://bioplex.hms.harvard.edu/

Genes (11):
ACSF2, ACSS1, ARPIN, CLPP, H1-3, LYRM7, MECR, MTIF2, NDUFAF5, NIPSNAP3A, SYNC

Gene set: PPA2
